# FOXA1 (forkhead box A1) (part 5 of 12)

Organism: Homo sapiens
Source: UniBind robust binding sites
Method: ChIP-seq peaks with a well-placed motif match, within 1000 bases of a transcription start site; from most of the collection's experiments

Genes with a site, most supported first, continued:
PSMA5, NHLH2, CD2, TRIM45, TENT5C-DT, AC241644.3, ENSG00000285184, PLEKHO1, RFX5, RFX5-AS1, THEM4, AL450992.3, S100A2, GATAD2B, LOC101928059, ENSG00000289935, AL162591.2, PYGO2, ENSG00000271380, SLC25A44, KCNJ9, RXRG, ENSG00000234142, GPR161, ENSG00000227722,
FMO4, LOC124900454, SERPINC1, STX6, RNF2, SWT1, KCNT2, CFHR5, RIDAP1, UBE2T, PPP1R15B, ENSG00000288934, LOC124900453, AC092810.3, ENAH, ENSG00000213032, DISC1, AL353052.2, COA6, COA6-AS1, ENSG00000279774, AL590483.1, RN7SL148P, SCCPDH, LOC100420880,
LARP4B, ADARB2, ENSG00000242147, LINC02649, USP6NL-AS1, ENSG00000234175, RSU1, LOC105376435, AL590378.1, ENSG00000277563, RAB18, AL353796.1, ENSG00000213778, ENSG00000234811, AC069547.2, AC016822.1, CCDC6, SIRT1, PBLD, LINC00856, ENSG00000283101, BMPR1A, IFIT1, CC2D2B, PGAM1,
LOXL4, NFKB2, STN1, RBM20, MIR4680, ENSG00000288938, ENSG00000230165, FHIP2A, NKX6-2, RPL5P28, IFITM2, ENSG00000288681, ART5, OR51F2, MRPL17, TUB, LMO1, ZNF143, ZNF143-AS1, LOC101928053, SLC25A51P4, WARS1P1, OR5A2, ENSG00000255331, SYT7,
EEF1G, CHRM1, SLC22A9, CDC42EP2, RIN1, MIR3165, ENSG00000276109, RELT, LRRC32, NARS2-AS1, ENSG00000250519, C11orf97, FAM76B, PGR, ENSG00000282728, RNU6-1107P, ARCN1, CBL, MIR100HG, AP001970.1, OR6M2P, ENSG00000290781, STT3A, ENSG00000255188, NFRKB,
ENSG00000279090, NINJ2, ADIPOR2, TULP3, AC005912.2, ENSG00000256913, CD163L1, RNU6-275P, TAS2R19, ENSG00000290048, AC008115.2, HEBP1, AC023790.2, ENSG00000255727, ENSG00000250166, C2CD5, ETNK1, ETNK1-DT, IRAG2, BHLHE41, AC012150.2, AC048344.4, ENSG00000257896, AC009464.1, LARP4,
SCN8A, TAMALIN, SLC61A1, ESPL1, NEUROD4, PA2G4, KRT8P19, MIR548C, LLPH, LLPH-DT, CAND1, ENSG00000257345, NUDT4, SOCS2, SOCS2-AS1, PAFAH1B2P2, NR1H4, UTP20, RNU6-361P, MVK, MMAB, ANAPC7, GPN3, FAM216A, BRAP,
ACAD10, OAS1, RASAL1, AC079384.1, RAB35, RAB35-AS1, ANAPC5, ENSG00000280381, CDK2AP1, TMEM132B, ENSG00000279976, ULK1, ENSG00000260131, EEF1AKMT1, ENSG00000233780, SKA3, MRPL57, ALG5, FREM2, ENSG00000237263, CHCHD2P11, ENSG00000289852, TPT1, ENSG00000170919, NEK3,
LINC00558, ENSG00000288038, AL354994.1, ENSG00000289878, ASNSP3, PCCA, ENSG00000274605, ERCC5, ABHD13, ENSG00000290702, CIDEB, MIR4307, ENSG00000258690, TRAPPC6B, LOC100420765, ENSG00000258934, LOC124903423, AL591770.1, PRKCH-AS2, AL135978.2, RN7SL108P, MAP3K9, FOS, GSTZ1, LINC02309,
ENSG00000283627, DICER1, EML1, RPL21P13, ENSG00000223506, CHRNA7, OIP5, NUSAP1, MAPKBP1, MIR627, TEX9, AC087612.1, SPG21, SLC51B, ENSG00000259232, DIS3L, DIS3L-AS1, PIAS1, AC009269.3, IMP3, LINGO1, SH3GL3, AC123784.1, AC118658.1, ENSG00000259205,
LOC102723335, UBE2I, TBL3, ENSG00000277602, ABCA3, OR1F1, ZNF263, TRIDDENT, HAPSTR1, MIR4718, LINC03107, VPS35L, ENSG00000291188, PRSS53, ENSG00000260087, ENSG00000279427, OGFOD1, CDH8-AS1, NOL3, ACD, PARD6A, HYDIN, LOC102723786, LINC01572, HCCAT5,
MON1B, LINC02139, ENSG00000260443, RAP1GAP2-AS1, DERL2, MIS12, BACC1, AC005277.1, ZNF624, AC098850.2, AC020558.1, ENSG00000280198, ALKBH5, SPECC1-DT, PYY2, ENSG00000239256, CPD, MYO1D-DT, ENSG00000283381, ENSG00000263435, AC004223.2, CCL3-AS1, AATF, ENSG00000275839, KRTAP3-2,
KRT15, C17orf113, RNU6-287P, ACBD4, LINC02210, ENSG00000262759, ANKRD40CL, ENSG00000248702, MIR4736, WFDC21P, TEX2, RNU7-115P, WIPI1, LINC01482, ABCA10, ENSG00000266501, MXRA7, LOC105371899, ENSG00000280122, CANT1, SLC38A10, AC132872.3, QTGAL, AP005057.1, MTCL1,
RBBP8, AC016382.1, KC6, PIK3C3, ARK2C, ENSG00000279354, RNU6-1131P, MRO, SNORA37, NARS1, SERPINB2, AC093330.3, RBFA, AC090360.1, ARID3A, WDR18, REXO1, ENSG00000280239, ADAMTS10, ENSG00000196605, MAN2B1, WDR83, FARSA, NFIX, ENSG00000141858,
PKN1, HSH2D, GTPBP3, PBX4, GMIP, AC092329.4, ZNF276-AS1, RPL9P32, ZNF146, ZNF565, ACTN4, GMFG, SAMD4B, AC011445.2, KCNN4, ZNF226, AC138470.2, ERCC2, DACT3, AC008622.2, AP2S1, SYNGR4, ETFB, AC008750.5, MIMT1,
USP29, ZNF814, A1BG-AS1, ENSG00000268230, ZNF497, ENSG00000269054, AC012313.9, MIR4429, ENSG00000214657, RN7SL104P, ENSG00000224361, ENSG00000286829, CENPA, FOSL2, AC104695.4, DPY30, ENSG00000288937, TTC27, CRIM1, CRIM1-DT, SRSF7, GEMIN6, ENSG00000289065, CIMIP6, ENSG00000289247,
VPS54, LGALSL, ENSG00000223935, LINC01805, LINC01890, ANXA4, SMYD5, DGUOK-AS1, EVA1A, EVA1A-AS, AC098817.1, MAT2A, RN7SKP83, CHMP3-AS1, RPS24P6, STARD7, ENSG00000204685, NEURL3, AC092168.2, SLC9A2, AC012360.2, PAX8-AS1, STEAP3-AS1, EPB41L5, LINC01823,
AC110926.2, PROC, FAM168B, LINC01931, LINC01817, CCDC148, IFIH1, ENSG00000236107, CERS6, LOC124900531, GORASP2, ALDH7A1P2, ZNF385B, ENSG00000223873, AC013733.1, OSGEPL1, OSGEPL1-AS1, AC093388.1, FTCDNL1, CLK1, RNU6-651P, AC010731.2, CPO, ENSG00000237525, ENSG00000288791,
TNS1-AS1, TMBIM1, ZFAND2B, ENSG00000226539, MFF, SLC19A3, ENSG00000277986, ENSG00000237126, AGAP1, GBX2, SEPTIN2, ENSG00000224160, TRIB3, TMEM74B, AP5S1, BMP2, PPIAP17, NXT1, CSTL1, ENSG00000204662, NINL, ENSG00000214200, ENSG00000279253, UQCC1, SNHG17,
RPL23AP81, LOC107985380, AL021578.1, DNTTIP1, WFDC3, LOC101927377, ENSG00000289329, SULF2, ZFP64, ENSG00000259723, ENSG00000276722, ENSG00000276859, UCKL1, AF130359.1, AP000477.2, ENSG00000235312, AP000248.1, ENSG00000229046, CLDN14, ENSG00000232608, RNA5SP492, MCM3AP, YBEY, ENSG00000230982, SLC25A18,
TANGO2, TRMT2A, SNAP29, PI4KA, ENSG00000275772, ENSG00000223679, LRRC75B, Z99774.1, MIATNB, ENSG00000275942, ENSG00000276991, TBC1D10A, RNU6-564P, AC004832.4, AC004832.5, YWHAH, ENSG00000238153, TMPRSS6, PDGFB, LRRC37A14P, SAMM50, CERK, ENSG00000273272, ENSG00000289947, THUMPD3-AS1,
JAGN1, BRK1, TATDN2, ENSG00000223398, ENSG00000214286, RPS12P5, GLB1, TMPPE, ENSG00000224080, KIAA1143, KIF15, CDC25A, CAMP, ZNF589, ENSG00000285416, LAMB2, USP4, MON1A, PARP3, ACY1, ENSG00000283511, PSMD6-AS2, ENSG00000291222, OR5K3, LOC124906343,
TOMM70, LNP1, RPL24, AC078980.1, RNU6ATAC15P, NAA50, IGSF11, ADPRH, MIR198, ENSG00000240774, SLC15A2, CD86, TMEM108, NCK1-DT, LINC01391, RASA2, ENSG00000244358, ENSG00000241202, SIAH2, RAP2B, AC117394.2, PLCH1, MLF1, MLF1-DT, IFT80,
SMC4, SAMD7, LINC01014, ENSG00000275163, ZMAT3, AC007620.2, NDUFB5, MRPL47, ENSG00000288698, AC092953.2, FLJ42393, GMNC, ATP13A5, ENSG00000225742, LINC02037, MIR570, MRFAP1L1, HS3ST1, ENSG00000287778, FAM184B, KCNIP4, ENSG00000250243, ENSG00000289201, ENSG00000251325, AC105389.1,
AC104066.4, RASL11B, PDGFRA, SRD5A3-AS1, EPHA5, UBA6, UBA6-DT, ENSG00000198277, AC034139.1, LOC101928893, PAQR3, AC092542.1, COPS4, AC004054.1, ADH4, ADH6, SLC39A8, ALPK1, RPF2P2, IL2, TUBAP10, SCLT1, C4orf33, SLC7A11-AS1, MIR4799,
PSME2P3, MARCHF1, FAM218A, ANXA10, ENSG00000289520, TLR3, ENSG00000250658, AC025174.1, LOC124900945, RPL32P14, TRPC6P9, ENSG00000259786, AC022447.1, NPR3, LOC124900637, ADAMTS12, ANXA2R, NIM1K, ENSG00000188850, ITGA2, LOC124901197, ENSG00000233943, GPBP1, NLN, SGTB,
LINC02997, AC024581.1, TAF9, SMN2, AC145141.2, ENSG00000288883, SSBP2, AC010595.1, ENSG00000245526, RNU6-308P, AC008906.1, WDR36, HMGN1P13, ENSG00000251099, ENSG00000289054, AC109464.1, AC011416.3, CCDC192, LYRM7, FNIP1, ENSG00000273217, ENSG00000279584, LINC02900, LOC107986453, STING1,
PCDHGB2, SPRY4, HTR4, MIR145, CSNK1A1, TIMD4, HAVCR2, UBLCP1, ENSG00000288764, ENSG00000249738, AC091820.2, ENSG00000249601, ENSG00000253428, AC008413.2, MXD3, PRR7, ENSG00000230438, MYLIP, MBOAT1, H1-4, ENSG00000283064, BTN3A1, ENSG00000271071, AL021918.5, AL358933.1,
ZSCAN16-AS1, ENSG00000289467, VARS2, APOM, BAG6, HLA-DQA2, FANCE, ENSG00000279942, ENSG00000231150, RNU6-250P, PEX6, ENSG00000231881, GSTA4, TINAG, KIAA1586, FILIP1, AL132875.3, ENSG00000213204, CFAP206, RPL3P7, RNA5SP212, ENSG00000233511, LOC100420531, ENSG00000271498, AL138830.1,
NT5DC1, LOC124901385, FAM184A, ENSG00000272714, TRDN-AS1, RNF217, RNA5SP217, MIR548AJ1, ENSG00000220378, AL445190.1, PDE7B, ENSG00000213089, SOD2, HNRNPH1P1, ENSG00000287656, LPAL2, AFDN, AL606970.5, ENSG00000288829, TTYH3, PFDN4P1, ENSG00000235944, ENSG00000291099, ZDHHC4, THSD7A,
SCIN, LOC107986768, ENSG00000225816, LOC101927769, AC002480.2, IL6, HOXA7, TRPC6P10, AVL9, NT5C3A, TRGC2, ENSG00000231916, SUGCT-AS1, ENSG00000290065, AC073325.1, AC004870.4, DDC, RABGEF1, POR, MIR4651, TMEM60, RNU6-337P, LINC03017, MIR489, PPP1R35,
PPP1R35-AS1, ENSG00000224415, EFCAB10, LAMB4, CAPZA2, LSM8, GPR37, AC018635.2, RNA5SP242, RNA5SP243, RN7SL81P, LOC729998, AKR1B10, MKRN1, ATP6V0E2-AS1, ZNF775, SHH, RNF32, ENSG00000223508, TUSC3, AC011586.1, AC068880.2, EGR3, ENSG00000289461, ENSG00000253832,
GNRH1, ESCO2, NRG1, BAG4, LSM1, AC069120.1, TACC1, AC027702.1, AC024451.4, SNTG1, LYN, AC092819.2, BHLHE22-AS1, VCPIP1, LINC01592, TERF1, UBE2W, ENSG00000258677, ENSG00000286113, AC013509.1, LOC101927040, ENSG00000253237, LRRCC1, RNA5SP274, TMEM67,
ENSG00000253912, SNORD77B, ENSG00000221753, AC027373.1, SUMO2P19, ATP6V1C1, AP003550.1, ENSG00000279138, NUDCD1, AC021733.2, ENPP2, WASHC5, PHF20L1, LOC101927798, RNU6-144P, KCNK9, ENSG00000253605, PSCA, GSDMD, RPL8, MIR6850, PLGRKT, RIC1, INCR1, DMAC1,
CCDC171, AL591222.1, AC017067.1, RNA5SP280, IFNK, SPAAR, MIR4476, POLR1E, ENSG00000232815, FRG1JP, ASS1P3, AL161782.1, RNU6-1035P, RASEF, GKAP1, LOC124900638, PGAP4, ECPAS, SNX30, DENND1A, NR6A1, AK1, PTGES2-DT, SPOUT1, ADAMTS13,
CCDC183-AS1, ENSG00000288873, RNF224, NRARP, MT-ND2, MT-TI, MT-TQ, MT-TM, MT-ND3, MT-CO3, MT-TG, GYG2, MOSPD2, FANCB, MIR548AM, RBBP7, ENSG00000233403, TAB3, RPS11P7, ENSG00000288856, CXorf38, ENSG00000288759, PQBP1, TIMM17B, CCDC120,
FGD1, NBDY, SNX12, ATRX, PGK1, POF1B, IL13RA2, ENSG00000236080, RNU1-115P, ZNF622P1, EEF1A1P31, F8, SPRY3, LINC00278, TMSB4Y, ENSG00000290853, ENSG00000225880, LINC01128, ENSG00000230021, SKI, LRRC47, EFHD2, LOC124903852, RCC2-AS1, LINC01654,
UBR4, CAPZB, UBXN10, ENSG00000289402, C1QB, KDM1A, ZDHHC18, AL360012.1, RNU11, ENSG00000289291, KPNA6, YARS1, AL122010.1, YRDC, C1orf122, SF3A3, C1orf210, CDC20-DT, LINC01562, LOC100652967, ENSG00000237453, ENSG00000229332, LOC101926964, NFIA-AS1, ENSG00000287647,
IFI44L, ADGRL4, ENSG00000277670, LOC101927434, ENSG00000242598, ENSG00000240520, PLPPR5, AC118553.1, ENSG00000283761, SASS6, AMPD2, AL450468.2, C1orf162, LOC101928718, KCND3-IT1, RHOC, LRIG2, LRIG2-DT, LOC124900438, TENT5C, LOC124900444, ENSG00000235595, PHGDH, NOTCH2P1, RNVU1-21,
MIR5087, H2AC20, CERS2, C1orf56, PGLYRP4, S100A5, RAB13, ENSG00000285641, MIR5698, IL6R, IL6R-AS1, ENSG00000273088, HCN3, ENSG00000227773, RXFP4, AL138899.1, OR10J6P, DEDD, MPZL1, MPC2, DCAF6, FIRRM, METTL18, LOC646804, AL021026.1,
TNR, RASAL2-AS1, ABL2, RNASEL, ENSG00000227181, PDC, SLC4A1APP2, CFH, ENSG00000289697, ATP6V1G3, ENSG00000233410, SOX13, RPL21P19, NEK2-DT, GPATCH2, SPATA17, LBR, ENSG00000224566, TRIM17, TSNAX, TSNAX-DT, TSNAX-DISC1, ENSG00000287856, B3GALNT2, GNG4,
CHRM3, RPL10AP5, OR2T6, ENSG00000233021, ENSG00000229672, AKR1C3, LOC105376429, DCLRE1C, MSRB2, LINC01516, ENSG00000288874, AL121748.1, MIR4683, FZD8, ENSG00000285712, NCOA4, ENSG00000263482, ENSG00000236944, AC022537.1, LOC107984236, RNU6-1250P, TET1, C10orf105, RNU7-38P, ECD,
FAM149B1, ENSG00000226253, ENSG00000272692, AC010997.5, ENSG00000214584, DYDC2, RGR, AL391704.1, ENSG00000214549, FBXL15, C10orf95, NEURL1-AS1, AL121929.3, COL17A1, LOC107984270, CCDC186, MIR2110, CACUL1, DENND10, C10orf90, EBF3, PTDSS2, LRRC56, AP006621.1, KRTAP5-6,
OR51A2, RPL27A, ASCL3, KRT8P41, IPO7, LOC124902827, IRAG1-AS1, CTR9, MRGPRX13P, SPTY2D1, ZDHHC13, HTATIP2, AC006299.1, ENSG00000254564, LINC02742, RCN1, FBXO3, CIR1P3, LDLRAD3, LOC100419712, LINC02716, CREB3L1, ARFGAP2, MIR3161, OR9Q1,
ENSG00000280010, TAF6L, AP001160.2, SLC22A24, OTUB1, CDCA5, ZFPL1, MASCRNA, RBM4B, PC, RAD9A, AIP, ENPP7P8, ENSG00000291247, POLD3, ENSG00000255507, LOC124902723, ENSG00000255014, MTND6P25, PRCP, MIR548L, AP000786.1, CNTN5, ALKBH8, PPP2R1B,
PIH1D2, NKAPD1, LOC105369496, ENSG00000289230, C11orf71, LOC124902826, AP000997.2, FXYD6-AS1, JAML, AP004609.3, ENSG00000149557, APLP2, ZBTB44-DT, RNU6-174P, AC005906.2, ENSG00000256417, PLEKHG6, CHD4, MIR200CHG, ENSG00000214826, CLEC12B, ENSG00000255958, STYK1, ENSG00000256283, TM7SF3,
MED21, AC092747.1, PPIAP44, AC121338.2, ZNF641, KANSL2, ENSG00000242041, ASIC1, POU6F1, EIF4B, TNS2-AS1, SPRYD3, TARBP2, AC023509.3, COPZ1, PTGES3, DCTN2, AC108721.2, ENSG00000257865, AC084357.2, ENSG00000280320, AC022511.1, SLC35E3, ENSG00000279530, LGR5,
ENSG00000258304, LNCOG, MIR1252, RNU6-808P, ANKS1B, ENSG00000257803, DRAM1, C12orf75, MTERF2, ABTB3, MAPKAPK5-AS1, AC012157.3, RPL21P105, ENSG00000290033, KSR2, AC131159.1, TAOK3, RNF34, SBNO1, MIR8072, ENSG00000247373, CCDC92, AC068790.6, ENSG00000279087, ENSG00000279700,
ZNF605, ZNF891, ZNF10, PSPC1, SAP18, SACS, LINC00426, ELF1, MTRF1, SLC25A30, ENSG00000251015, NUDT15, AL158195.1, RNA5SP29, SERPINE3, ENSG00000291255, ENSG00000223815, AL158038.1, ENSG00000261553, ENSG00000271395, LINC00410, ENSG00000234625, LOC105370315, ENSG00000234267, IPO5,
DOCK9, AL355338.1, AL359745.1, CARS2, ENSG00000229152, OR4K2, ENSG00000259060, TRDV3, TRAJ45, TRAJ44, DAD1, PCK2, PSME1, LTB4R2, AL139023.1, ENSG00000258493, NFKBIA, LOC100422334, ENSG00000258487, LINC00648, ENSG00000258381, SOS2, LOC124903317, ENSG00000258469, KTN1,
LINC00520, LOC102723670, TOMM20L, ENSG00000258658, SIX1, FNTB, LINC02324, PALS1, SIPA1L1-AS1, AC005519.1, FLVCR2, AF111169.3, AHSA1, RPL9P6, ZC3H14, FOXN3-AS2, TTC7B-AS1, TTC7B-AS2, YY1, WDR25, SNORD112, SNORD114-2, LOC124903417, LOC124903420, RPL23AP11,
AL161669.3, AL928654.2, IGHV3-29, IGHVIII-47-1, IGHV3-54, ENSG00000224078, LINC02346, GABRG3, LINC02345, INO80, CHP1, STARD9, AC068722.2, AC092078.1, DTWD1, FAM227B, ENSG00000259678, ZNF280D, TCF12-DT, APH1B, CA12, PCLAF, ENSG00000259316, DPP8, ENSG00000259457,
LRRC49, AC023302.2, ENSG00000277782, ENSG00000286488, ENSG00000259734, CRTC3, AC021422.1, PRC1, ENSG00000258665, ENSG00000289066, CHSY1, DDX11L10, CCDC78, AC120498.9, SNHG19, ABCA17P, NAA60, ZNF597, TRAP1, PPL, AC007221.1, AC007220.2, AC009121.4, ENSG00000259899, ENSG00000280429,
ABCA15P, MOSMO, AC092119.3, ZG16, DOC2A, ACTG1P16, ADCY7, AC009039.1, MPHOSPH10P1, ENSG00000260765, NUDT21, MT1F, AC009090.1, THAP11, RNA5SP429, PDF, ENSG00000261348, ATXN1L, ENSG00000261227, CNTNAP4, OSGIN1, C16orf95, C16orf95-DT, AC134312.4, LIAT1,
LOC105371430, RTN4RL1-AS1, RPL21P125, ANKFY1, PLD2, C1QBP, ENSG00000181222, SHBG, RNU7-43P, ENSG00000251537, AC005324.5, ENSG00000233090, SNORD49A, ALDH3A2, LOC112267992, ANKRD13B, AC104564.5, NSRP1, AC104984.2, hsa-mir-423, MIR423, MIR3184, AC104984.5, RN7SL45P, SUZ12,
AC079336.1, MRPL45, MLLT6, AC006449.2, KRT40, ATP6V0A1, SP2, AC004477.3, ENSG00000278963, MIR8059, ENSG00000286732, SRSF1, ENSG00000266086, ENSG00000285930, ENSG00000286788, AC018628.2, MARCHF10-DT, MIR633, ENSG00000271919, AMZ2P1, SOX9, RNA5SP448, FDXR, OTOP3, FBF1,
AC127496.5, BAIAP2-DT, SLC16A3, RPL21P127, AP005203.1, AP005210.1, GACAT2, AP001269.4, ENSG00000266955, LINC01443, MIR133A1, ENSG00000264289, RPL23AP77, RNU6-1289P, AQP4, RNF138, ENSG00000265008, MIR3929, RPRD1A, KIAA1328, AC016229.1, ENSG00000267487, RTTN, LOC105372180, ENSG00000266844,
AC125437.1, ENSG00000267736, ENSG00000279488, LINC01775, AC092068.2, SH3GL1, CDKN2D, ZNF433-AS1, ENSG00000286098, AC011446.3, POLRMTP2, MAST3, BNIP3P37, AC079466.2, ENSG00000283403, LOC100420587, AC008507.2, AC008738.6, ZBTB32, TBCB, ZNF529, ZNF382, AC074138.1, ZNF420, AC010632.1,
ZNF570, ZNF569, SYCN, ZNF780B, CEACAMP10, ZNF225, AC092306.1, PPM1N, VASP, SAE1, AC011466.1, CARD8, BCL2L12, IRF3, ZNF480, AC010320.3, ZNF83, ZNF765, SEPTIN7P8, AC245884.1, AC245884.9, PPP6R1, ZNF551, ENSG00000269026, ZNF776,
ZNF8-ERVK3-1, ZNF8-DT, ZNF8, PIK3CDP1, ROCK2, AC012456.2, MYCN, TTC32, ENSG00000271991, RNA5SP86, FAM228B, EFR3B, CGREF1, MPV17, SUPT7L, SLC4A1AP, ENSG00000230046, RMDN2, THUMPD2, EPAS1, MSH2-OT1, LOC105374593, NRXN1, ACTR2, ENSG00000273763,
ANTXR1, PCGF1, MIR4264, VAMP8, POLR1A, PTCD3, MRPL35, TEKT4, ENSG00000204670, MGAT4A, TXNDC9, AC018690.1, ENSG00000281162, ENSG00000234177, ECRG4, AC064869.1, DPP10-AS3, GLI2, ERCC3, AC068282.1, SMIM39, MGAT5, CCNT2, ENSG00000224043, SPOPL,
ENSG00000228043, AC013265.1, ENSG00000198526, ENSG00000281772, ENSG00000228236, RPRM, AC092153.1, EIF3EP3, SCN7A, ENSG00000234350, DCAF17, METTL8, ENSG00000279160, HNRNPA3, AC079305.3, MIR4444-1, RNU5E-9P, CHROMR, PDE1A, AC009315.1, MIR561, CCDC150, ENSG00000282836, CASP8, AC083900.1,
AC079610.1, AC009974.2, DNAJB2, ENSG00000289265, RNA5SP121, GIGYF2, ENSG00000202099, CAPN10, CAPN10-DT, IDH3B, ENSG00000228293, ATRN, MAVS, MIR103A2, MIR103B2, AL133396.2, FERMT1, FLRT3, LOC100286962, SNORD17, POLR3F, RNA5SP481, MAPRE1, BPIFA1, GDF5,
MANBAL, ACTR5, RN7SL615P, OSER1, STK4, TNNC2, SNX21, ENSG00000289848, RNU6-563P, UBE2V1, ENSG00000228601, ZBTB46, USP25, AP000432.1, NCSTNP1, LINC01695, MIS18A, EVA1C, EPCIP, TMEM50B, AF064860.1, ZNF295-AS1, YDJC, ENSG00000227710, AL022323.2,
CRYBB2P1, ZNRF3-AS1, RPL13AP26, RNU6-1128P, Z82244.2, CBX7, PHF5A, POLR3H, TSPO, LRRN1, LMCD1, GHRL, ENSG00000235629, FGD5-AS1, RNU6-1024P, RPL31P19, UBE2E1, ENSG00000213877, KLHL25P1, AC112211.1, DLEC1P1, KRABD1-AS1, KRABD1, TCAIM, AC104187.1,
ZDHHC3, CRIPTO, FAM240A, ENSG00000289043, ABHD14A-ACY1, ABHD14A, SPCS1, KCTD6, AC138057.1, PTPRG-AS1, CADPS, PRICKLE2-AS1, LOC105377144, SUCLG2, SUCLG2-DT, MTCO3P47, LOC128031834, LOC105374058, SEMA5B, RCC2P4, ENSG00000244065, ENSG00000250129, NUDT16L2P, CPNE4, SRPRB,
AC080128.2, SOX14, LOC124906339, NMNAT3, ENSG00000279320, RNF13, SELENOT, ENSG00000289005, SSR3, ENSG00000243116, AC073288.2, SLC7A14-AS1, RNU6-547P, AC007953.1, AC007823.1, MFN1, PEX5L, AC021055.1, AP2M1, MIR28, FGF12, RUBCN, SLC49A3, UVSSA, NSG1,
AC007370.1, PROM1, AC024132.2, ENSG00000286321, AC068944.1, AC093606.1, AC098680.2, RPL21P52, RNU6-310P, LOC100422189, CSN1S1, CSN1S2AP, AC110760.1, CXCL9, SHROOM3, MRPL1, ENSG00000213608, ENSG00000250546, CDS1, RN7SKP248, EIF4E, MTTP, AC097459.1, ENSG00000286124, RNU6-205P,
FAM241A, ENSG00000260526, AC093879.2, ENSG00000196656, ARLN, CCNA2, LINC02276, ZNF827, TTC29, FGG, NPY5R, RNU6-1336P, RNY4P17, ENSG00000250968, HPGD, ENSG00000251584, SPCS3, SPCS3-AS1, HAFML, AC092673.1, LINC02509, DCTD, F11-AS1, ENSG00000180015, FRG1,
FRG1-DT, SDHA, CCDC127, ENSG00000260774, ENSG00000286001, LOC105374642, MIR887, ZNF622, ENSG00000289112, ENSG00000248766, ENSG00000248286, CDH9, ENSG00000250767, CCL28, MIER3, RN7SKP157, IPO11, RPL35AP14, AC010280.1, CCNB1, MIR4803, ENSG00000244061, H2BL1P, AC063979.2, ENSG00000271714,
AC116337.4, ZBED3, AC008885.2, VCAN, EDIL3, EDIL3-DT, RASA1, ENSG00000249175, ERAP1, TRIM36, LOC124901051, ENSG00000250862, AC109464.2, ENSG00000249950, MIR3936, SLC22A5, MIR3936HG, ENSG00000250409, SEC24A, SNORD63, ENSG00000283155, ENSG00000289306, SPINK9, ATP10B, AC011363.1,
GABRA6, FOXI1, AC008663.1, BOD1, NSG2, MIR4634, RGS14, AL357054.3, ENSG00000289842, FARS2, LYRM4, ENSG00000203498, CAGE1, RIOK1, ENSG00000232947, LNC-LBCS, SOX4, ENSG00000289368, GPLD1, VN1R13P, ENSG00000290009, ZSCAN16, USP8P1, MICB, MICB-DT,
CFB, ATF6B, RNF5, AGPAT1, DEF6, MAPK13, DINOL, TBC1D22B, TMEM217, TMEM217B, ZFAND3, TBCC, ENSG00000219222, RN7SL580P, ENSG00000225613, FBXO9, HNRNPDP2, ENSG00000262803, RNU6-1016P, RNU6-84P, ENSG00000181705, SYNCRIP, SNORD50B, CASP8AP2, AL033379.1,
ENSG00000271099, CD24, CCDC162P, REV3L, TRAF3IP2-AS1, ENSG00000237234, FO393415.3, ENSG00000289372, RNF146, ARG1, ENSG00000280155, TAAR6, TAAR2, ABRACL, ENSG00000272446, LOC100129844, RAB32, CLDN20, LPA, ENSG00000217557, FRMD1, PHF10, AL049612.1, GPER1, ENSG00000236414,
STK31, HOXA9, ENSG00000223813, RN7SL505P, BBS9, DPY19L1, LOC730338, FIGNL1, ENSG00000290114, CCT6A, PSPH, ENSG00000234716, CRCP, AC027644.3, MAGI2-AS3, CYP51A1, CYP51A1-AS1, SAMD9, SAMD9L, TFPI2, ENSG00000234695, AC005021.1, ASNS, KPNA7, RPL7P60,
FBXL13, ARMC10, ENSG00000280439, ENSG00000229626, ZNF277, CAV2, AC073323.1, ZNF800, MIR129-1, ENSG00000223436, BPGM, WDR91, LOC124900246, RNU1-58P, CDK5, LOC105375587, ZNF596, AC004908.2, ENSG00000279852, ENSG00000254367, AC034111.2, PSD3, LOC124900256, CHMP7, AC090150.2,
EPHX2, ENSG00000279302, RNU6-1276P, MIR4287, AC108449.2, ENSG00000253993, AC091182.2, AC084024.1, RNU6-988P, ENSG00000253665, LOC124900271, ENSG00000254070, ENSG00000253654, ENSG00000286878, ENSG00000289095, AC022034.3, NREPP2, FAM110B, ASPH, AC091173.1, ENSG00000285971, GGH, RNA5SP268, TRAM1, HNF4G,
RNU2-54P, PKIA, CA1, AC100801.1, CNGB3, RUNX1T1, FLJ46284, LINC02906, CFAP418, SDC2, RPL30, ENSG00000288752, LOC124901990, AP003472.2, AP000424.2, RIMS2, TNFRSF11B, CCN3, LINC02855, RNU6-628P, FER1L6-AS2, MTSS1, ENSG00000253111, ENSG00000274064, PEG13,
PUF60, ENSG00000287222, ZNF517, RNU6-1327P, AL137071.1, SLC1A1, SPATA6L, ERMP1, NFIB-AS1, CDCA4P1, AL391834.1, MTAP, ENSG00000264545, AQP3, RPP25L, CIMIP2B, LOC105376034, TOMM5, ENSG00000256966, RPL24P8, LOC100420790, ZFAND5, ENSG00000288865, AL137018.1, PCSK5,
CEP78, ENSG00000289440, FRMD3, LOC124900285, ENSG00000234460, ENSG00000290883, AL161729.1, RNU2-46P, AL133477.3, TRIM14, ADIPINT, AL359710.1, ENSG00000255145, MSANTD3, ENSG00000230328, ENSG00000235901, UGCG, POLE3, C9orf43, RGS3, TMEM268, ASTN2-AS1, BRINP1, STRBP, SCAI,
AL161785.2, NALT1, RNF229, MT-TH, PIGA, ATP6AP2, MAOA, MIR222, FTSJ1, ENSG00000233661, LOC124905290, TIMM8A, DNAAF6, NUP62CL, IRS4, ALG13, SLC25A5, SLC25A5-AS1, LINC02243, NSDHL, BRCC3, CLIC2, NOC2L, PLEKHN1, ATAD3B,
HES5, SMIM1, RPL22, NOL9, TAS1R1, ENSG00000227634, UBIAD1, AL355994.3, LOC105376805, KLHDC7A, ENSG00000270728, ENSG00000285752, ELOA-AS1, SYF2, AL031432.4, ENSG00000259984, TMEM50A, GPATCH3, AL020997.3, SRSF4, ENSG00000232768, CCDC28B, HDAC1, ENSG00000279179, MIR552,
ZMYM1, C1orf216, CLSPN, FTLP18, POU3F1, MIR3659HG, ENSG00000273637, LINC02811, MYCL, PPT1, TMCO2, GTF2F2P2, CITED4, ENSG00000204060, ENSG00000285728, C1orf50, ENSG00000283580, CCDC24, NASP, ENSG00000289407, GPBP1L1, BEND5, DMRTA2, RNA5SP48, COA7,
CPT2, DIO1, ENSG00000236341, ITGB3BP, EFCAB7, LOC124900434, RPE65, AL353771.1, ZRANB2, CRYZ, TYW3, ENSG00000181227, RABGGTB, AL157944.1, ENSG00000280099, CLCA3P, RN7SKP272, RN7SL653P, F3, ENSG00000288736, DPYD-AS2, TRMT13, TAF13, SLC6A17-AS1, KCNA2,
ENSG00000225672, DENND2D, DDX20, NRAS, VTCN1, RNU1-75P, ZNF697, NBPF17P, BCL9, SNX27, AL589765.1, S100A3, UBAP2L, DPM3, SCAMP3, PIGM, CASQ1, APOA2, RPS18P4, TIPRL, LOC101928628, FMO6P, PRRC2C, C1orf105, CACYBP,
LOC105371622, RNU2-12P, ENSG00000273062, AL160286.3, LOC128071543, LINC01686, RGS8, LAMC2, NMNAT2, C1orf21, ENSG00000233583, BRINP3, ENSG00000288950, RPL23AP22, CFHR4, ZBTB41, ENSG00000290127, PLEKHA6, RPL17P8, YOD1, ENSG00000237074, TRAF5, AC011700.1, PTPN14, LOC124904666,
ENSG00000227925, EPHX1, TMEM63A, LEFTY1, RPS3AP7, ENSG00000282111, ENSG00000230331, NTPCR, AL122008.1, ENSG00000228044, GREM2, LOC100506929, AL359764.2, AL645465.1, ENSG00000235386, ENSG00000235141, RNU6ATAC39P, AL450384.1, AL158211.3, AL356113.1, ENSG00000237936, AL359532.1, ENSG00000233825, CREM, RPL7P37,
RPL23AP61, ENSG00000236208, AC016396.1, ENSG00000254271, ENSG00000236375, VPS26A, SUPV3L1, PPA1, DNAJC9, DNAJC9-AS1, ENSG00000270808, POFUT4, ENSG00000279689, SAMD8, LRMDA, ADIRF, BTAF1, AL139124.1, SORBS1, ENSG00000235677, RNA5SP324, ARHGAP19, HPSE2, AL133353.1, NDUFB8,
ENSG00000255339, KAZALD1-DT, TLX1, TLX1NB, BORCS7, ENSG00000270316, AL358790.1, TAF5, ITPRIP, AL157786.1, ENO4, ENSG00000228485, BCCIP, DPYSL4, PAOX, IFITM1, LOC105376520, RRM1, OR51E2, OR51F4P, ENSG00000290651, TRIM6, IRAG1, LINC02752, ENSG00000255400,
BTBD10, ENSG00000255401, AC090791.1, LMO2, AC024475.1, CHRM4, TRIM51CP, AP006437.1, RPL5P29, OR5M3, ENSG00000284732, TIMM10, CNTF, GLYATL2, FAM111A-DT, LOC100422399, MS4A12, TMEM109, TMEM109-DT, MIR1908, AP003306.1, ASRGL1, FKBP2, LOC114841035, AP003774.1,
MEN1, AP000769.6, DPP3, ENSG00000255517, RBM4, MIR3163, CLCF1, AP003419.3, UNC93B1, ENSG00000260877, PPFIA1, KRTAP5-14P, AP002892.2, THAP12, TSKU, INTS4, AP003086.1, PCF11, ENSG00000279701, ENSG00000261645, ENSG00000279684, PANX1, IZUMO1R, GRIA4, ACAT1,
ENSG00000254730, CFAP68, ENSG00000258529, AP003174.2, ENSG00000235910, APOA1, UBE4A, AP001267.4, POU2F3, ENSG00000290668, PANX3, NRGN, ENSG00000254509, AP000866.6, CDON, ENSG00000289398, AC004672.2, MIR3649, AC125807.2, ENSG00000289105, NTF3, U47924.1, C1R, LOC105369728, KLRD1,
TAS2R18P, RN7SKP134, AC010168.2, AC007655.2, SLCO1B3, AC008250.1, LINC02955, LMNTD1, STK38L, AC009509.2, ENSG00000258202, ENSG00000256986, LRRK2, LINC01779, CNTN1, AC006197.2, ENSG00000289229, ARID2, PRKAG1, AC008147.1, PIP4K2C, MON2, LOC105369187, AC078777.1, LINC01479,
RPL39P28, TPH2, PPFIA2, RPS4XP15, AC010201.3, ATP2B1, ATP2B1-AS1, MRPL42, FGD6, AC078916.1, RN7SL176P, RNA5SP368, RNU7-94P, RN7SL441P, MAPKAPK5, ENSG00000292259, NAA25, OAS2, LOC124900329, AC026765.2, RFC5, LOC105370024, POP5, RHOF, ENSG00000289831,
UBC, ST6GALNAC4P1, MIR4499, RPSAP54, LOC124900339, ENSG00000230022, RNY3P4, TNFRSF19, ENSG00000196593, SPATA13, AL159978.1, ENSG00000247381, UBL3, ENSG00000237879, ENSG00000225221, RN7SKP2, WBP4, FAM216B, CCDC122, LACC1, AL512506.1, CPB2, LINC00462, ARL11, TDRD3,
ENSG00000235532, AL136442.1, ENSG00000281721, AL137781.1, AL356313.1, BRK1P2, TGDS, UBAC2, UBAC2-AS1, TM9SF2, ZIC2, MIR2681, TNFSF13B, MCF2L, CHD8, METTL3, TRAV30, ENSG00000259068, PRMT5, PRMT5-DT, MIR4707, EMC9, IRF9, ZFAND2AP2, ENSG00000290393,
BAZ1A, ENSG00000289687, POLE2, MAP4K5, ATL1, LOC105370489, TMX1, RTRAF, ENSG00000289523, ENSG00000259318, OTX2, CCDC198, ENSG00000258989, ENSG00000276116, RN7SL706P, RNU6-921P, SUSD6, ENSG00000252839, ENSG00000258376, ACOT2, AL049780.1, JDP2, AC009396.2, ENSG00000259106, AL356807.1,
MTND4P33, AL352955.1, ENSG00000258595, GSC, ENSG00000285205, BDKRB1, PAPOLA, ENSG00000260806, RN7SL714P, AL132719.1, BCL11B, CCNK, SETD3, WARS1, SNORD114-10, SNORD114-11, SNORD114-28, AL118558.3, ENSG00000289482, BAG5, ENSG00000256500, ENSG00000230157, LOC105370728, ATP10A, SCG5-AS1,
LOC124900367, LINC01852, ENSG00000259580, PHGR1, LOC105376713, AC051619.6, AC091074.3, SLC12A1, CTXN2, ENSG00000259235, DUT-AS1, COPS2, FGF7, RPS13P8, AC023906.3, ARPP19, LOC107983981, MINDY2, MINDY2-DT, ENSG00000240163, MIR629, ENSG00000259532, KRT8P9, MYO9A-AS1, HEXA,
HEXA-AS1, ENSG00000260729, NEIL1, ENSG00000275645, FBXO22, IREB2, CTSH, ENSG00000288592, MIR549A, MESD, ENSG00000259315, ENSG00000279758, TM6SF1, AC024270.5, ENSG00000259544, DET1, ENSG00000173867, MAN2A2, ENSG00000275929, LOC105371022, AC019254.1, TARS3, HBA2, ENSG00000290010, Z97653.1
